Set: NCI-H650
Species: Homo sapiens
Database: Harmonizome dataset Sanger Dependency Map Cancer Cell Line Proteomics
Description: cell line derived from Non-Small Cell Lung Carcinoma Tumour (Cell Model Passports, SIDM01124)
Link: https://cellmodelpassports.sanger.ac.uk/passports/SIDM01124
Set type: cell line
Association: gene-cell line associations by differential expression of genes across cell lines
Measurement: protein expression by mass spectrometry

Higher abundance (98):
- SLC4A7 (solute carrier family 4 member 7)
- MDC1 (mediator of DNA damage checkpoint 1)
- DDA1 (DET1 and DDB1 associated 1)
- PIP5K1C (phosphatidylinositol-4-phosphate 5-kinase type 1 gamma)
- YJU2 (YJU2 splicing factor homolog)
- MDP1 (magnesium dependent phosphatase 1)
- CDCP1 (CUB domain containing protein 1)
- TGM2 (transglutaminase 2)
- ABHD14B (abhydrolase domain containing 14B)
- CYFIP1 (cytoplasmic FMR1 interacting protein 1)
- C19orf25 (chromosome 19 open reading frame 25)
- CHMP2A (charged multivesicular body protein 2A)
- DNAJC17 (DnaJ heat shock protein family (Hsp40) member C17)
- EFHD2 (EF-hand domain family member D2)
- M6PR (mannose-6-phosphate receptor, cation dependent)
- ASMTL (acetylserotonin O-methyltransferase like)
- FAHD2A (fumarylacetoacetate hydrolase domain containing 2A)
- RIN1 (Ras and Rab interactor 1)
- CCDC73 (coiled-coil domain containing 73)
- NAMPT (nicotinamide phosphoribosyltransferase)
- NSUN2 (NOP2/Sun RNA methyltransferase 2)
- SH3BGRL3 (SH3 domain binding glutamate rich protein like 3)
- CAMSAP2 (calmodulin regulated spectrin associated protein family member 2)
- TMSB10 (thymosin beta 10)
- CCDC86 (coiled-coil domain containing 86)
- FBXL19 (F-box and leucine rich repeat protein 19)
- AKT1S1 (AKT1 substrate 1)
- ARHGEF34P (Rho guanine nucleotide exchange factor 34, pseudogene)
- PPP1R18 (protein phosphatase 1 regulatory subunit 18)
- RPS19P3 (ribosomal protein S19 pseudogene 3)
- GNL1 (G protein nucleolar 1)
- PRR3 (proline rich 3)
- TRMT6 (tRNA methyltransferase 6 non-catalytic subunit)
- USP37 (ubiquitin specific peptidase 37)
- BZW1 (basic leucine zipper and W2 domains 1)
- KPNA4 (karyopherin subunit alpha 4)
- DDT (D-dopachrome tautomerase)
- KIFAP3 (kinesin associated protein 3)
- HPCAL1 (hippocalcin like 1)
- HMGA1 (high mobility group AT-hook 1)
- MED13 (mediator complex subunit 13)
- CDH26 (cadherin 26)
- BET1 (Bet1 golgi vesicular membrane trafficking protein)
- SPRY4 (sprouty RTK signaling antagonist 4)
- DNM1L (dynamin 1L)
- SMTN (smoothelin)
- PRTFDC1 (phosphoribosyl transferase domain containing 1)
- ARL6IP4 (ARF like GTPase 6 interacting protein 4)
- TRPS1 (transcriptional repressor GATA binding 1)
- PDHA1 (pyruvate dehydrogenase E1 subunit alpha 1)
- EIF5B (eukaryotic translation initiation factor 5B)
- CLIC1 (CLIC family member 1)
- KRT20 (keratin 20)
- NUDCD2 (NudC domain containing 2)
- ZNF830 (zinc finger protein 830)
- ERRFI1 (ERBB receptor feedback inhibitor 1)
- TIMP1 (TIMP metallopeptidase inhibitor 1)
- FAM32A (family with sequence similarity 32 member A)
- HMBS (hydroxymethylbilane synthase)
- PAFAH1B2 (platelet activating factor acetylhydrolase 1b catalytic subunit 2)
- SH3KBP1 (SH3 domain containing kinase binding protein 1)
- TWF1 (twinfilin actin binding protein 1)
- ZCCHC8 (zinc finger CCHC-type containing 8)
- EPB41 (erythrocyte membrane protein band 4.1)
- CYBB (cytochrome b-245 beta chain)
- NEDD8 (NEDD8 ubiquitin like modifier)
- ARHGAP18 (Rho GTPase activating protein 18)
- SNAPC4 (small nuclear RNA activating complex polypeptide 4)
- PLEKHA6 (pleckstrin homology domain containing A6)
- TENM3 (teneurin transmembrane protein 3)
- PCDHB4 (protocadherin beta 4)
- NFYA (nuclear transcription factor Y subunit alpha)
- RBM23 (RNA binding motif protein 23)
- PLIN3 (perilipin 3)
- HERC4 (HECT and RLD domain containing E3 ubiquitin protein ligase 4)
- WDFY4 (WDFY family member 4)
- CD59 (CD59 molecule (CD59 blood group))
- LOC105376613 (uncharacterized LOC105376613)
- MED17 (mediator complex subunit 17)
- RAB28P1 (RAB28, member RAS oncogene family pseudogene 1)
- PDCD2 (programmed cell death 2)
- EIF6 (eukaryotic translation initiation factor 6)
- YBX3 (Y-box binding protein 3)
- FZD6 (frizzled class receptor 6)
- NYAP1 (neuronal tyrosine phosphorylated phosphoinositide-3-kinase adaptor 1)
- TPD52L2 (TPD52 like 2)
- REXO2 (RNA exonuclease 2)
- FKBP2 (FKBP prolyl isomerase 2)
- CHGB (chromogranin B)
- DHRS4 (dehydrogenase/reductase 4)
- PURA (purine rich element binding protein A)
- C11orf68 (chromosome 11 open reading frame 68)
- POLR2I (RNA polymerase II subunit I)
- CDC42EP2 (CDC42 effector protein 2)
- ERGIC3 (ERGIC and golgi 3)
- OGFOD3 (2-oxoglutarate and iron dependent oxygenase domain containing 3)
- TBC1D5 (TBC1 domain family member 5)
- DOCK10 (dedicator of cytokinesis 10)

Lower abundance (99):
- PARG (poly(ADP-ribose) glycohydrolase)
- FOXJ3 (forkhead box J3)
- DHRS13 (dehydrogenase/reductase 13)
- PIGS (phosphatidylinositol glycan anchor biosynthesis class S)
- AJUBA (ajuba LIM protein)
- CENPP (centromere protein P)
- MESTP4 (mesoderm specific transcript pseudogene 4)
- PUM2 (pumilio RNA binding family member 2)
- RNF213 (ring finger protein 213)
- OCLN (occludin)
- PLXNA1 (plexin A1)
- RAB29 (RAB29, member RAS oncogene family)
- SUGP2 (SURP and G-patch domain containing 2)
- SLFN5 (schlafen family member 5)
- UBAP1 (ubiquitin associated protein 1)
- BACC1 (BPTF associated chromatin complex component 1)
- CEPT1 (choline/ethanolamine phosphotransferase 1)
- LMNB1 (lamin B1)
- TMEM59 (transmembrane protein 59)
- CHD6 (chromodomain helicase DNA binding protein 6)
- KIAA2013 (KIAA2013)
- NEGR1 (neuronal growth regulator 1)
- HNRNPDL (heterogeneous nuclear ribonucleoprotein D like)
- SLC39A14 (solute carrier family 39 member 14)
- TRMT1L (tRNA methyltransferase 1L)
- ALDH18A1 (aldehyde dehydrogenase 18 family member A1)
- LOC105369582
- COQ9 (coenzyme Q9)
- NOVA2 (NOVA alternative splicing regulator 2)
- PRP4K (pre-mRNA processing factor kinase PRP4K)
- RAB39A (RAB39A, member RAS oncogene family)
- EVA1A (eva-1 homolog A, regulator of programmed cell death)
- MYO1E (myosin IE)
- PCID2 (PCI domain containing 2)
- TRIM47 (tripartite motif containing 47)
- NNT (nicotinamide nucleotide transhydrogenase)
- ERLIN2 (ER lipid raft associated 2)
- HNRNPF (heterogeneous nuclear ribonucleoprotein F)
- SLC29A1 (solute carrier family 29 member 1 (Augustine blood group))
- TRMT61B (tRNA methyltransferase 61B)
- HPSE (heparanase)
- SRSF4 (serine and arginine rich splicing factor 4)
- MGME1 (mitochondrial genome maintenance exonuclease 1)
- PCYT2 (phosphate cytidylyltransferase 2, ethanolamine)
- DEF6 (DEF6 guanine nucleotide exchange factor)
- KTI12 (KTI12 chromatin associated homolog)
- SLC25A11 (solute carrier family 25 member 11)
- TAF5 (TATA-box binding protein associated factor 5)
- SCAMP4 (secretory carrier membrane protein 4)
- FXR1 (FMR1 autosomal homolog 1)
- ZNF346 (zinc finger protein 346)
- TUBA4A (tubulin alpha 4a)
- RARS2 (arginyl-tRNA synthetase 2, mitochondrial)
- SMC1B (structural maintenance of chromosomes 1B)
- LYN (LYN proto-oncogene, Src family tyrosine kinase)
- PCYOX1 (prenylcysteine oxidase 1)
- CLGN (calmegin)
- IL27RA (interleukin 27 receptor subunit alpha)
- GTPBP6 (GTP binding protein 6)
- CDC23 (cell division cycle 23)
- NSUN5 (NOP2/Sun RNA methyltransferase 5)
- ATP6AP2 (ATPase H+ transporting accessory protein 2)
- KIDINS220 (kinase D interacting substrate 220)
- MTND2P3 (MT-ND2 pseudogene 3)
- TFIP11 (tuftelin interacting protein 11)
- SYNGR2 (synaptogyrin 2)
- POLR3D (RNA polymerase III subunit D)
- PEG10 (paternally expressed 10)
- ELP2 (elongator acetyltransferase complex subunit 2)
- USP21 (ubiquitin specific peptidase 21)
- ORC3 (origin recognition complex subunit 3)
- ZNF462 (zinc finger protein 462)
- SNX4 (sorting nexin 4)
- MESTP1 (mesoderm specific transcript pseudogene 1)
- DNASE2 (deoxyribonuclease 2, lysosomal)
- BAG1 (BAG cochaperone 1)
- STXBP4 (syntaxin binding protein 4)
- SLC27A4 (solute carrier family 27 member 4)
- TRMT11 (tRNA methyltransferase 11)
- MINK1 (misshapen like kinase 1)
- TMEM192 (transmembrane protein 192)
- TECR (trans-2,3-enoyl-CoA reductase)
- ATPAF2 (ATP synthase mitochondrial F1 complex assembly factor 2)
- SUN2 (Sad1 and UNC84 domain containing 2)
- APOOL (apolipoprotein O like)
- YTHDC1 (YTH N6-methyladenosine RNA binding protein C1)
- MTERF3 (mitochondrial transcription termination factor 3)
- LEO1 (LEO1 component of Paf1/RNA polymerase II complex)
- PLSCR1 (phospholipid scramblase 1)
- SHMT2 (serine hydroxymethyltransferase 2)
- SKIC2 (SKI2 subunit of superkiller complex)
- SLC1A4 (solute carrier family 1 member 4)
- OCRL (OCRL inositol polyphosphate-5-phosphatase)
- NEGR1-IT1 (NEGR1 intronic transcript 1)
- BRINP1 (BMP/retinoic acid inducible neural specific 1)
- LOC105377427
- GPX7 (glutathione peroxidase 7)
- MGLL (monoglyceride lipase)
- FAT2 (FAT atypical cadherin 2)
